microRNA set: positive regulation of DNA repair
Species: Homo sapiens
Database: miEAA, miRPathDB GO Biological process mature

microRNAs (11):
- hsa-miR-133b
- hsa-miR-133a-5p
- hsa-miR-4727-3p
- hsa-miR-374c-3p
- hsa-miR-708-5p
- hsa-miR-331-3p
- hsa-miR-138-5p
- hsa-miR-221-3p
- hsa-miR-193b-3p
- hsa-miR-149-5p
- hsa-miR-21-5p
